Organism: Homo sapiens
Source: DisGeNET, all sources
Class: Finding

Score 0.1 to 0.3 (13):
ANK1 EPB42 ERCC2 ERCC3 GTF2E2 KCNN4 SLC4A1 SPTA1 SPTB RNF113A PIEZO1 MPLKIP GTF2H5

Disease: Increased mean corpuscular hemoglobin concentration
UMLS: C4531297
